Organism: Rattus norvegicus
Source: Gene Ontology annotations
Aspect: biological process
Evidence codes: ISO sequence orthology; ISS sequence or structural similarity

Genes annotated directly (2):
- Ntn1 (netrin 1): involved in, ISS; ISO
- Unc5c (unc-5 netrin receptor C): involved in, ISS; ISO

Further genes annotated to more specific terms (3):
- Plxna4 (plexin A4)
- Ryk (receptor-like tyrosine kinase)
- Wnt5a (Wnt family member 5A)

GO term: chemorepulsion of axon
The process in which a neuron growth cone is directed to a specific target site in response to a repulsive chemical cue.
Identifier: GO:0061643
Parent terms: is a negative chemotaxis; part of axon guidance; part of cellular response to chemical stimulus
Child terms with annotated genes: chemorepulsion of branchiomotor axon (1); chemorepulsion of dopaminergic neuron axon (2)
